Disease: autosomal recessive spinocerebellar ataxia 25
Species: Drosophila melanogaster
Database: Alliance of Genome Resources disease annotations
Description: An autosomal recessive cerebellar ataxia that has material basis in homozygous mutation in the ATG5 gene on chromosome 6q21.
Identifier: DOID:0080259
Synonyms: SCAR25
Parent terms: is a autosomal recessive cerebellar ataxia
Evidence codes: IEA electronic annotation

Associated genes (1):
- Atg5 (Autophagy-related 5): implicated via orthology, IEA based on ATG5 (Hsa), ATG5 (Sce)
